Gene list: Transcriptional repressor complex
Species: Homo sapiens
Database: Enrichr library Jensen COMPARTMENTS
Set type: proteins located in a subcellular compartment
Resource: http://compartments.jensenlab.org/

Genes (79):
- AKIRIN2 (akirin 2)
- ARID4A (AT-rich interaction domain 4A)
- BAHCC1 (BAH domain and coiled-coil containing 1)
- BAHD1 (bromo adjacent homology domain containing 1)
- BAZ2A (bromodomain adjacent to zinc finger domain 2A)
- C1D (C1D nuclear receptor corepressor)
- CBX5 (chromobox 5)
- CCND1 (cyclin D1)
- CDX2 (caudal type homeobox 2)
- CHD3 (chromodomain helicase DNA binding protein 3)
- CHD4 (chromodomain helicase DNA binding protein 4)
- CHD5 (chromodomain helicase DNA binding protein 5)
- CORO2A (coronin 2A)
- CSNK2A1 (casein kinase 2 alpha 1)
- CTBP1 (C-terminal binding protein 1)
- CTBP2 (C-terminal binding protein 2)
- DDX20 (DEAD-box helicase 20)
- DEPDC1 (DEP domain containing 1)
- ELANE (elastase, neutrophil expressed)
- ELP2 (elongator acetyltransferase complex subunit 2)
- ETV3 (ETS variant transcription factor 3)
- GATA1 (GATA binding protein 1)
- GATAD2A (GATA zinc finger domain containing 2A)
- GATAD2B (GATA zinc finger domain containing 2B)
- GFI1 (growth factor independent 1 transcriptional repressor)
- GLI3 (GLI family zinc finger 3)
- GPS2 (G protein pathway suppressor 2)
- HDAC1 (histone deacetylase 1)
- HDAC2 (histone deacetylase 2)
- HDAC3 (histone deacetylase 3)
- HDAC4 (histone deacetylase 4)
- HDGF (heparin binding growth factor)
- HEY2 (hes related family bHLH transcription factor with YRPW motif 2)
- INSM1 (INSM transcriptional repressor 1)
- JAZF1 (JAZF zinc finger 1)
- JUN (Jun proto-oncogene, AP-1 transcription factor subunit)
- LIN37 (lin-37 DREAM MuvB core complex component)
- LIN52 (lin-52 DREAM MuvB core complex component)
- LIN9 (lin-9 DREAM MuvB core complex component)
- MBD3 (methyl-CpG binding domain protein 3)
- MIER1 (MIER1 transcriptional regulator)
- MTA2 (metastasis associated 1 family member 2)
- N4BP2L2 (NEDD4 binding protein 2 like 2)
- NCOR1 (nuclear receptor corepressor 1)
- NCOR2 (nuclear receptor corepressor 2)
- PASD1 (PAS domain containing repressor 1)
- PHF12 (PHD finger protein 12)
- PRDM16 (PR/SET domain 16)
- RBBP4 (RB binding protein 4, chromatin remodeling factor)
- RBBP7 (RB binding protein 7, chromatin remodeling factor)
- RBBP8 (RB binding protein 8, endonuclease)
- RCOR1 (REST corepressor 1)
- RCOR2 (REST corepressor 2)
- RCOR3 (REST corepressor 3)
- REST (RE1 silencing transcription factor)
- RLIM (ring finger protein, LIM domain interacting)
- RRP8 (ribosomal RNA processing 8)
- SALL2 (spalt like transcription factor 2)
- SIN3A (SIN3 transcription regulator family member A)
- SIRT1 (sirtuin 1)
- SIRT2 (sirtuin 2)
- SKI (SKI proto-oncogene)
- SKIL (SKI like proto-oncogene)
- SKOR1 (SKI family transcriptional corepressor 1)
- SKOR2 (SKI family transcriptional corepressor 2)
- SMARCA5 (SNF2 related chromatin remodeling ATPase 5)
- SMARCE1 (SWI/SNF related BAF chromatin remodeling complex subunit E1)
- SPEN (spen family transcriptional repressor)
- SUV39H1 (SUV39H1 histone lysine methyltransferase)
- TBL1X (transducin beta like 1 X-linked)
- TBL1XR1 (TBL1X/Y related 1)
- TBX15 (T-box transcription factor 15)
- TFAP4 (transcription factor AP-4)
- TNRC18 (trinucleotide repeat containing 18)
- YWHAB (tyrosine 3-monooxygenase/tryptophan 5-monooxygenase activation protein beta)
- ZBTB16 (zinc finger and BTB domain containing 16)
- ZFPM1 (zinc finger protein, FOG family member 1)
- ZNF224 (zinc finger protein 224)
- ZNF350 (zinc finger protein 350)
